Cell type: quiescent hepatic stellate cell, liver
Species: Homo sapiens
Database: Human Reference Atlas ASCT+B tables
Located in: Disse's space
Organ: liver
References: https://doi.org/10.1038/nm.3282; https://doi.org/10.1136/gut.2005.078865; https://doi.org/10.1002/hep.1840040425

Gene markers (3):
DES, GFAP, PDGFRB

Protein markers (2):
- desmin
- PDGFRB (platelet derived growth factor receptor beta)
